# glial cell-derived neurotrophic factor receptor signaling pathway

Organism: Gallus gallus
Source: Gene Ontology annotations
Aspect: biological process
Evidence codes: IBA biological aspect of ancestor; IEA electronic annotation; ISS sequence or structural similarity

The series of molecular signals initiated by a ligand binding to a glial cell-derived neurotrophic factor receptor.

Genes annotated directly (6):
- ARTN (artemin): involved in, IBA; IEA
- GDNF (glial cell derived neurotrophic factor): involved in, IBA; IEA
- GFRA1 (GDNF family receptor alpha 1): involved in, IEA; ISS
- GFRA2 (GDNF family receptor alpha 2): involved in, ISS
- GFRA4 (GDNF family receptor alpha 4): involved in, IEA; ISS
- NRTN (neurturin): involved in, IBA; IEA

Genes annotated directly: involved in, IEA (4):
- RET (ret proto-oncogene)
- SULF2 (sulfatase 2)
- A0A8V0YGL6
- SULF1 (sulfatase 1)

Further genes annotated to more specific terms (1):
- GDF15 (growth differentiation factor 15)

Identifier: GO:0035860
Synonyms: GDNF receptor signaling pathway; glial cell derived neurotrophic factor receptor signaling pathway; glial cell line-derived neurotrophic factor receptor signalling pathway; glial cell-derived neurotrophic factor receptor signalling pathway
Parent terms: is a cell surface receptor protein tyrosine kinase signaling pathway
Child terms with annotated genes: GDF15-GFRAL signaling pathway (2)
